# negative regulation of endothelial tube morphogenesis

Organism: Homo sapiens
Source: Gene Ontology annotations
Aspect: biological process
Evidence codes: ISS sequence or structural similarity

Any process that stops, prevents or reduces the frequency, rate or extent of endothelial tube morphogenesis.

Genes annotated directly (1):
- MIR21 (microRNA 21): involved in, ISS

Identifier: GO:1905955
Synonyms: down regulation of endothelial tube morphogenesis; down-regulation of endothelial tube morphogenesis; downregulation of endothelial tube morphogenesis
Parent terms: is a negative regulation of multicellular organismal process; is a regulation of endothelial tube morphogenesis; is a negative regulation of morphogenesis of an epithelium
Regulates: negatively regulates endothelial tube morphogenesis
